L-glutamine:sodium symporter activity
Mus musculus, Gene Ontology annotations

Enables the transfer of a solute or solutes from one side of a membrane to the other according to the reaction: L-glutamine(out) + Na+(out) = L-glutamine(in) + Na+(in).

Identifier: GO:0140902
Synonyms: glutamine:sodium symporter activity; sodium:glutamine symporter activity; sodium:L-glutamine symporter activity
Parent terms: is a neutral L-amino acid:sodium symporter activity; is a L-glutamine transmembrane transporter activity; is a alanine:sodium symporter activity
Aspect: molecular function
Evidence codes: IDA direct assay; IEA electronic annotation; ISO sequence orthology

Genes annotated directly (1):
- Slc38a7 (solute carrier family 38, member 7): enables, IDA PMID:21511949; IDA PMID:28416685; IEA; ISO
